Organism: Sus scrofa
Source: Gene Ontology annotations
Aspect: biological process
Evidence codes: IEA electronic annotation

Genes annotated directly (1):
- WEE2 (WEE2 oocyte meiosis inhibiting kinase): involved in, IEA

GO term: female pronucleus assembly
Assembly of the haploid nucleus of the unfertilized egg.
Identifier: GO:0035038
Parent terms: is a nucleus organization; is a organelle assembly; part of single fertilization
